# Melanoma

Organism: Homo sapiens
Source: Enrichr library MAGMA Drugs and Diseases
Set type: genes mapped to variants associated with a trait
Resource: https://github.com/nybell/drugsets/tree/main/DATA/GENESETS

Genes (18):
APC ATM BRAF GNA11 GNAQ HRAS KRAS MAP2K1 MAP2K2 MAP2K3 MAP2K4 MAP2K5 MAP2K6 MAP2K7 NF1 NRAS PTEN UGT1A1
